LRFN3 (Homo sapiens): relations recorded in MSigDB transcription factor motif sets

LRFN3 has its expression controlled by EBF2; HNF4A.